ABpraaapppp
Caenorhabditis elegans, Alliance of Genome Resources curated wild-type expression

embryonic cell

Identifier: WBbt:0005931
Parent terms: is a embryonic cell

Genes expressed here (3):
- elt-6 (Transcription factor elt-6): (Nematoda Life Stage, in situ reporter) PMID:11532911
- ten-1 (EGF-like domain-containing protein;Teneurin-1;Tox-GHH domain-containing protein): (Nematoda Life Stage, in situ reporter) PMID:15936327
- egl-18 (Putative transcription factor egl-18): (Nematoda Life Stage, in situ reporter) PMID:11532911
